Organism: Homo sapiens
Source: Harmonizome dataset GeneRIF Biological Term Annotations
Set type: biological term
Association: gene-biological term associations from literature-supported statements describing functions of genes
Measurement: association by literature curation

Genes (30):
- COL2A1 (collagen type II alpha 1 chain)
- ITGB4 (integrin subunit beta 4)
- FZD6 (frizzled class receptor 6)
- NOP10 (NOP10 ribonucleoprotein)
- SCN9A (sodium voltage-gated channel alpha subunit 9)
- CNTNAP1 (contactin associated protein 1)
- CLCN1 (chloride voltage-gated channel 1)
- SCN4A (sodium voltage-gated channel alpha subunit 4)
- SCN5A (sodium voltage-gated channel alpha subunit 5)
- TINF2 (TERF1 interacting nuclear factor 2)
- AMER1 (APC membrane recruitment protein 1)
- FLG (filaggrin)
- NHP2 (NHP2 ribonucleoprotein)
- KRT16 (keratin 16)
- SYNE1 (spectrin repeat containing nuclear envelope protein 1)
- DKC1 (dyskerin pseudouridine synthase 1)
- SBDS (SBDS ribosome maturation factor)
- MSTN (myostatin)
- KRTAP17-1 (keratin associated protein 17-1)
- ZC4H2 (zinc finger C4H2-type containing)
- ADCY6 (adenylate cyclase 6)
- KRT6A (keratin 6A)
- CTC1 (CST telomere replication complex component 1)
- TERT (telomerase reverse transcriptase)
- RSPO4 (R-spondin 4)
- KRT17 (keratin 17)
- NR5A1 (nuclear receptor subfamily 5 group A member 1)
- TERC (telomerase RNA component)
- ACD (ACD shelterin complex subunit and telomerase recruitment factor)
- NR0B1 (nuclear receptor subfamily 0 group B member 1)

Gene set: congenita
